Cebpb
Mus musculus, miEAA, TransmiR Transcription factors precursor

microRNAs (635):
mmu-let-7a-1 mmu-let-7a-2 mmu-let-7b mmu-let-7c-2 mmu-let-7f-1 mmu-let-7g mmu-let-7i mmu-let-7k mmu-mir-100 mmu-mir-101a mmu-mir-101b mmu-mir-101c mmu-mir-103-1 mmu-mir-103-2 mmu-mir-106b mmu-mir-107 mmu-mir-1191b mmu-mir-1192 mmu-mir-1198 mmu-mir-12178 mmu-mir-12180 mmu-mir-12182 mmu-mir-12184 mmu-mir-12185 mmu-mir-12186
mmu-mir-12189 mmu-mir-12191 mmu-mir-12192 mmu-mir-12194 mmu-mir-12196 mmu-mir-12197 mmu-mir-12198 mmu-mir-122 mmu-mir-12200 mmu-mir-12201 mmu-mir-12202 mmu-mir-12203 mmu-mir-12205 mmu-mir-122b mmu-mir-125b-1 mmu-mir-125b-2 mmu-mir-126a mmu-mir-128-1 mmu-mir-128-2 mmu-mir-1291 mmu-mir-1306 mmu-mir-130a mmu-mir-130b mmu-mir-133a-1 mmu-mir-133b
mmu-mir-137 mmu-mir-139 mmu-mir-140 mmu-mir-142a mmu-mir-142b mmu-mir-145a mmu-mir-146a mmu-mir-146b mmu-mir-148a mmu-mir-148b mmu-mir-150 mmu-mir-155 mmu-mir-15a mmu-mir-15b mmu-mir-16-1 mmu-mir-16-2 mmu-mir-1668 mmu-mir-17 mmu-mir-1839 mmu-mir-1843a mmu-mir-1843b mmu-mir-185 mmu-mir-188 mmu-mir-1892 mmu-mir-1893
mmu-mir-1894 mmu-mir-18a mmu-mir-1902 mmu-mir-1903 mmu-mir-1904 mmu-mir-190a mmu-mir-190b mmu-mir-191 mmu-mir-192 mmu-mir-1927 mmu-mir-1929 mmu-mir-1930 mmu-mir-1931 mmu-mir-1932 mmu-mir-1933 mmu-mir-1936 mmu-mir-1938 mmu-mir-193b mmu-mir-194-2 mmu-mir-1941 mmu-mir-1942 mmu-mir-1943 mmu-mir-1946b mmu-mir-1947 mmu-mir-1948
mmu-mir-1949 mmu-mir-1951 mmu-mir-1955 mmu-mir-1956 mmu-mir-1958 mmu-mir-195a mmu-mir-1960 mmu-mir-1962 mmu-mir-1968 mmu-mir-196a-1 mmu-mir-1970b mmu-mir-1970c mmu-mir-1981 mmu-mir-1982 mmu-mir-1983 mmu-mir-199a-1 mmu-mir-199a-2 mmu-mir-199b mmu-mir-19a mmu-mir-19b-1 mmu-mir-1b mmu-mir-203 mmu-mir-203b mmu-mir-206 mmu-mir-207
mmu-mir-20a mmu-mir-210 mmu-mir-211 mmu-mir-2137 mmu-mir-2139 mmu-mir-214 mmu-mir-219a-1 mmu-mir-21a mmu-mir-21c mmu-mir-22 mmu-mir-223 mmu-mir-23a mmu-mir-23b mmu-mir-24-1 mmu-mir-24-2 mmu-mir-25 mmu-mir-26a-1 mmu-mir-26b mmu-mir-27a mmu-mir-27b mmu-mir-2861 mmu-mir-28a mmu-mir-28c mmu-mir-290b mmu-mir-292b
mmu-mir-297a-2 mmu-mir-297a-3 mmu-mir-297a-4 mmu-mir-297b mmu-mir-297c mmu-mir-29a mmu-mir-29b-1 mmu-mir-29b-2 mmu-mir-29c mmu-mir-301b mmu-mir-3057 mmu-mir-3061 mmu-mir-3062 mmu-mir-3063 mmu-mir-3064 mmu-mir-3067 mmu-mir-3071 mmu-mir-3073a mmu-mir-3073b mmu-mir-3074-2 mmu-mir-3075 mmu-mir-3076 mmu-mir-3077 mmu-mir-3079 mmu-mir-3082
mmu-mir-3083b mmu-mir-3084-1 mmu-mir-3084-2 mmu-mir-3086 mmu-mir-3089 mmu-mir-3091 mmu-mir-3092 mmu-mir-3093 mmu-mir-3094 mmu-mir-3095 mmu-mir-3097 mmu-mir-3098 mmu-mir-3099 mmu-mir-30a mmu-mir-30c-1 mmu-mir-30e mmu-mir-31 mmu-mir-3101 mmu-mir-3102 mmu-mir-3103 mmu-mir-3104 mmu-mir-3105 mmu-mir-3108 mmu-mir-3109 mmu-mir-3112
mmu-mir-3154 mmu-mir-324 mmu-mir-326 mmu-mir-33 mmu-mir-330 mmu-mir-331 mmu-mir-339 mmu-mir-342 mmu-mir-345 mmu-mir-3473c mmu-mir-3473d mmu-mir-3473e mmu-mir-34a mmu-mir-350 mmu-mir-3535 mmu-mir-3547 mmu-mir-3569 mmu-mir-3618 mmu-mir-362 mmu-mir-3620 mmu-mir-365-2 mmu-mir-374b mmu-mir-375 mmu-mir-378a mmu-mir-3960
mmu-mir-3966 mmu-mir-3968 mmu-mir-3969 mmu-mir-3971 mmu-mir-421 mmu-mir-425 mmu-mir-455 mmu-mir-466a mmu-mir-466b-1 mmu-mir-466b-2 mmu-mir-466b-3 mmu-mir-466b-4 mmu-mir-466b-5 mmu-mir-466b-6 mmu-mir-466b-7 mmu-mir-466b-8 mmu-mir-466c-1 mmu-mir-466c-2 mmu-mir-466c-3 mmu-mir-466d mmu-mir-466e mmu-mir-466f-1 mmu-mir-466f-2 mmu-mir-466f-3 mmu-mir-466g
mmu-mir-466h mmu-mir-466l mmu-mir-466m mmu-mir-466n mmu-mir-466o mmu-mir-466p mmu-mir-467a-1 mmu-mir-467a-10 mmu-mir-467a-2 mmu-mir-467a-3 mmu-mir-467a-4 mmu-mir-467a-5 mmu-mir-467a-6 mmu-mir-467a-7 mmu-mir-467a-8 mmu-mir-467a-9 mmu-mir-467b mmu-mir-467c mmu-mir-467d mmu-mir-467e mmu-mir-483 mmu-mir-484 mmu-mir-488 mmu-mir-491 mmu-mir-497a
mmu-mir-497b mmu-mir-499 mmu-mir-500 mmu-mir-501 mmu-mir-5046 mmu-mir-5098 mmu-mir-5100 mmu-mir-5101 mmu-mir-5103 mmu-mir-5104 mmu-mir-5107 mmu-mir-511 mmu-mir-5112 mmu-mir-5113 mmu-mir-5114 mmu-mir-5116 mmu-mir-5121 mmu-mir-5122 mmu-mir-5123 mmu-mir-5124a mmu-mir-5125 mmu-mir-5129 mmu-mir-5130 mmu-mir-5131 mmu-mir-5133
mmu-mir-5134 mmu-mir-5135 mmu-mir-5136 mmu-mir-532 mmu-mir-5616 mmu-mir-5618 mmu-mir-5619 mmu-mir-5620 mmu-mir-5622 mmu-mir-5623 mmu-mir-5624 mmu-mir-5625 mmu-mir-5627 mmu-mir-568 mmu-mir-5710 mmu-mir-574 mmu-mir-582 mmu-mir-592 mmu-mir-615 mmu-mir-6236 mmu-mir-6345 mmu-mir-6346 mmu-mir-6348 mmu-mir-6349 mmu-mir-6351
mmu-mir-6353 mmu-mir-6366 mmu-mir-6367 mmu-mir-6371 mmu-mir-6372 mmu-mir-6374 mmu-mir-6376 mmu-mir-6386 mmu-mir-6387 mmu-mir-6392 mmu-mir-6394 mmu-mir-6397 mmu-mir-6398 mmu-mir-6399 mmu-mir-6400 mmu-mir-6402 mmu-mir-6407 mmu-mir-6409 mmu-mir-6415 mmu-mir-6418 mmu-mir-6481 mmu-mir-652 mmu-mir-6539 mmu-mir-6541 mmu-mir-6546
mmu-mir-664 mmu-mir-669a-1 mmu-mir-669a-10 mmu-mir-669a-11 mmu-mir-669a-12 mmu-mir-669a-2 mmu-mir-669a-3 mmu-mir-669a-4 mmu-mir-669a-5 mmu-mir-669a-6 mmu-mir-669a-7 mmu-mir-669a-8 mmu-mir-669a-9 mmu-mir-669b mmu-mir-669c mmu-mir-669d mmu-mir-669d-2 mmu-mir-669e mmu-mir-669f mmu-mir-669g mmu-mir-669h mmu-mir-669i mmu-mir-669j mmu-mir-669k mmu-mir-669l
mmu-mir-669m-1 mmu-mir-669m-2 mmu-mir-669o mmu-mir-669p-1 mmu-mir-669p-2 mmu-mir-670 mmu-mir-6715 mmu-mir-677 mmu-mir-678 mmu-mir-681 mmu-mir-686 mmu-mir-687 mmu-mir-688 mmu-mir-6897 mmu-mir-6898 mmu-mir-6900 mmu-mir-6901 mmu-mir-6902 mmu-mir-6905 mmu-mir-6907 mmu-mir-6908 mmu-mir-6910 mmu-mir-6911 mmu-mir-6913 mmu-mir-6916
mmu-mir-6917 mmu-mir-6918 mmu-mir-6919 mmu-mir-6920 mmu-mir-6921 mmu-mir-6922 mmu-mir-6923 mmu-mir-6924 mmu-mir-6925 mmu-mir-6926 mmu-mir-6928 mmu-mir-6929 mmu-mir-693 mmu-mir-6930 mmu-mir-6931 mmu-mir-6932 mmu-mir-6933 mmu-mir-6935 mmu-mir-6936 mmu-mir-6937 mmu-mir-6938 mmu-mir-6939 mmu-mir-6940 mmu-mir-6942 mmu-mir-6943
mmu-mir-6945 mmu-mir-6946 mmu-mir-6947 mmu-mir-6948 mmu-mir-6949 mmu-mir-695 mmu-mir-6950 mmu-mir-6951 mmu-mir-6952 mmu-mir-6953 mmu-mir-6954 mmu-mir-6956 mmu-mir-6957 mmu-mir-6958 mmu-mir-6959 mmu-mir-6962 mmu-mir-6963 mmu-mir-6964 mmu-mir-6965 mmu-mir-6966 mmu-mir-6967-1 mmu-mir-6967-2 mmu-mir-6969 mmu-mir-697 mmu-mir-6970
mmu-mir-6971 mmu-mir-6972 mmu-mir-6974 mmu-mir-6975 mmu-mir-6976 mmu-mir-6977 mmu-mir-6978 mmu-mir-698 mmu-mir-6982 mmu-mir-6983 mmu-mir-6984 mmu-mir-6986 mmu-mir-6987 mmu-mir-6988 mmu-mir-6990 mmu-mir-6991 mmu-mir-6993 mmu-mir-6994 mmu-mir-6995 mmu-mir-6996 mmu-mir-6997 mmu-mir-6998 mmu-mir-6999 mmu-mir-700 mmu-mir-7000
mmu-mir-7001 mmu-mir-7002 mmu-mir-7003 mmu-mir-7004 mmu-mir-7006 mmu-mir-7007 mmu-mir-7008 mmu-mir-7009 mmu-mir-7011 mmu-mir-7014 mmu-mir-7015 mmu-mir-7017 mmu-mir-7019 mmu-mir-702 mmu-mir-7020 mmu-mir-7021 mmu-mir-7023 mmu-mir-7024 mmu-mir-7025 mmu-mir-7026 mmu-mir-7027 mmu-mir-7028 mmu-mir-7032 mmu-mir-7034 mmu-mir-7035
mmu-mir-7036a mmu-mir-7036b mmu-mir-7037 mmu-mir-7038 mmu-mir-7039 mmu-mir-704 mmu-mir-7041 mmu-mir-7042 mmu-mir-7043 mmu-mir-7045 mmu-mir-7046 mmu-mir-7047 mmu-mir-7048 mmu-mir-7049 mmu-mir-7051 mmu-mir-7052 mmu-mir-7054 mmu-mir-7057 mmu-mir-706 mmu-mir-7061 mmu-mir-7063 mmu-mir-7064 mmu-mir-7065 mmu-mir-7066 mmu-mir-7067
mmu-mir-7068 mmu-mir-7069 mmu-mir-707 mmu-mir-7070 mmu-mir-7072 mmu-mir-7073 mmu-mir-7074 mmu-mir-7075 mmu-mir-7077 mmu-mir-7078 mmu-mir-7079 mmu-mir-708 mmu-mir-7080 mmu-mir-7081 mmu-mir-7082 mmu-mir-7084 mmu-mir-7085 mmu-mir-7086 mmu-mir-7087 mmu-mir-7088 mmu-mir-7089 mmu-mir-709 mmu-mir-7090 mmu-mir-7092 mmu-mir-7094-1
mmu-mir-7115 mmu-mir-7116 mmu-mir-7117 mmu-mir-7118 mmu-mir-719 mmu-mir-721 mmu-mir-7212 mmu-mir-7214 mmu-mir-7219 mmu-mir-7220 mmu-mir-7224 mmu-mir-7225 mmu-mir-7226 mmu-mir-7227 mmu-mir-7231 mmu-mir-7233 mmu-mir-7235 mmu-mir-7236 mmu-mir-7237 mmu-mir-7240 mmu-mir-744 mmu-mir-758 mmu-mir-760 mmu-mir-761 mmu-mir-7646
mmu-mir-7647 mmu-mir-7648 mmu-mir-7650 mmu-mir-7653 mmu-mir-7655 mmu-mir-7656 mmu-mir-7658 mmu-mir-7659 mmu-mir-7661 mmu-mir-7662 mmu-mir-7664 mmu-mir-7665 mmu-mir-7666 mmu-mir-7668 mmu-mir-7669 mmu-mir-7670 mmu-mir-7671 mmu-mir-7672 mmu-mir-7674 mmu-mir-7675 mmu-mir-7676-1 mmu-mir-7676-2 mmu-mir-7677 mmu-mir-7678 mmu-mir-7679
mmu-mir-7680 mmu-mir-7681 mmu-mir-7682 mmu-mir-7683 mmu-mir-7684 mmu-mir-7687 mmu-mir-802 mmu-mir-804 mmu-mir-8090 mmu-mir-8093 mmu-mir-8094 mmu-mir-8096 mmu-mir-8097 mmu-mir-8098 mmu-mir-8099-1 mmu-mir-8101 mmu-mir-8105 mmu-mir-8106 mmu-mir-8107 mmu-mir-8109 mmu-mir-8110 mmu-mir-8112 mmu-mir-8114 mmu-mir-8116 mmu-mir-8120
mmu-mir-872 mmu-mir-873b mmu-mir-877 mmu-mir-879 mmu-mir-9-1 mmu-mir-92a-1 mmu-mir-92b mmu-mir-93 mmu-mir-9718 mmu-mir-9769
